Organism: Rattus norvegicus
Source: Gene Ontology annotations
Aspect: biological process
Evidence codes: ISO sequence orthology

Genes annotated directly: involved in, ISO (5):
Mir29b-3 Mir29b2 Mir29b1 Mir29a Mir409

GO term: negative regulation of circulating fibrinogen levels
Any process that reduces the quantity of fibrinogen circulating in the bloodstream.
Identifier: GO:0061754
Parent terms: is a regulation of circulating fibrinogen levels
